# PMC7338441-41419 2020 2723 MOESM3 ESM.docx-0-AKT1 AKT1

Organism: Homo sapiens
Source: Enrichr library Rummagene kinases
Set type: gene sets mined from supplementary tables of open-access papers
Resource: https://rummagene.com/

Genes (58):
ABCB1, ARFRP1, AURKA, BCL10, BCR, BMPR1A, CARD11, CD274, CDK6, CHD4, CTCF, DAXX, DOT1L, ELF3, EPHB4, ERRFI1, FANCD2, FGF14, FH, FUBP1, GNA11, H3-3A, H3-5, IFNGR1, INPP4A,
JAK3, KLF4, LATS2, MAP2K2, MDC1, MKNK1, MST1R, MTHFR, NCOA3, NOTCH2, NTRK1, PARP1, PDPK1, PDPK2P, PIK3R1, POLD1, PREX2, PTPN11, RAD50, RASA1, RICTOR, RSPO2, RTEL1, SESN1, SLIT2,
SNCAIP, SPTA1, STK40, TEK, TNFAIP3, TPMT, TSC2, WWTR1

Study: PMC7338441
